# killing of cells of another organism (GO:0031640)

Organism: Mus musculus
Source: miEAA, GO Annotations indirect mature

microRNAs (47):
mmu-miR-1195, mmu-miR-1199-5p, mmu-miR-122-5p, mmu-miR-124-3p, mmu-miR-139-5p, mmu-miR-140-5p, mmu-miR-141-3p, mmu-miR-149-5p, mmu-miR-15a-5p, mmu-miR-17-5p, mmu-miR-186-5p, mmu-miR-1943-5p, mmu-miR-200a-3p, mmu-miR-203-3p, mmu-miR-208a-5p, mmu-miR-210-3p, mmu-miR-26a-5p, mmu-miR-27b-3p, mmu-miR-297a-5p, mmu-miR-297b-5p, mmu-miR-297c-5p, mmu-miR-301b-3p, mmu-miR-3082-5p, mmu-miR-3089-5p, mmu-miR-329-3p,
mmu-miR-340-5p, mmu-miR-34b-5p, mmu-miR-362-3p, mmu-miR-363-5p, mmu-miR-466d-5p, mmu-miR-466f, mmu-miR-466f-5p, mmu-miR-466h-5p, mmu-miR-466i-5p, mmu-miR-466j, mmu-miR-466k, mmu-miR-466m-5p, mmu-miR-466n-5p, mmu-miR-466q, mmu-miR-5135, mmu-miR-665-3p, mmu-miR-669m-5p, mmu-miR-694, mmu-miR-759, mmu-miR-804, mmu-miR-876-5p, mmu-miR-9-5p
